# telomeric DNA-containing double minutes formation (GO:0061819)

Organism: Mus musculus
Source: miEAA, GO Annotations indirect mature

microRNAs (15):
mmu-miR-105, mmu-miR-150-5p, mmu-miR-1971, mmu-miR-1981-5p, mmu-miR-291a-3p, mmu-miR-294-3p, mmu-miR-295-3p, mmu-miR-302a-3p, mmu-miR-302b-3p, mmu-miR-302d-3p, mmu-miR-3110-5p, mmu-miR-3113-5p, mmu-miR-3474, mmu-miR-5125, mmu-miR-5127
